Organism: Homo sapiens
Source: Harmonizome dataset GAD Gene-Disease Associations
Set type: disease
Association: gene-disease associations curated from genetic association studies
Measurement: genetic association by data aggregation from genome-wide association and other genetic association studies

Genes (12):
ABCA4 APOE C2 C3 CFB CX3CR1 ERCC6 FBLN5 LRP6 TLR4 VEGFA VLDLR

Gene set: macular degeneration; vision, low
disease cluster belonging to disease group vision (Genetic Association Database)
